Organism: Mus musculus
Source: miEAA, NPInter mature

microRNAs (1):
- mmu-miR-674-3p

microRNA set: Fbxo25
